Head and Neck Neoplasms
Homo sapiens, Enrichr library DisGeNET

Set type: genes associated with a disease
Resource: https://www.disgenet.org

Genes (106):
ING3 STAT5A MLH1 FOXE1 ING4 IL6 ERBB3 GSTM1 PTGS2 MTR TGFA GPX1 VIM CYP1B1 HELQ EGFR FGFR4 GJB2 NOS2 DDIT3 BAP1 IL13RA2 KDR EPOR ADH7
NME1 XRCC1 IGFBP3 AR RAD17 MIR204 ABCC10 HIF1A PTGS1 ABCC1 TYMS CYP1A1 GRP STAT3 RRM2 EPO ROBO1 BRCA1 EPAS1 CYLD AHR CD44 FAT1 IL13 BBC3
FGFR1 CD4 UROD MINPP1 DPYD HPSE MTRR MAPK1 PRAME UPP1 GJB6 CSF3 NAA25 VEGFA MAL S100A2 PIK3CA ADH1B TNF EIF4E ERBB2 STAT6 MAPK3 AREG TP53
MIR210 MRPL11 RARB IL2RA NAT2 APOBEC3B TCF21 TLR7 CEBPA IGF1 GSTP1 CDC73 MKI67 ICAM5 DSG3 PIK3CB TP53BP1 EGF MSH2 BCL2L1 BCL2 FGFR2 IGF1R HYCC1 HABP2
GNAS XRCC3 RAD51 STAT5B CCND1 FURIN
